Organism: Candida tropicalis MYA-3404
Source: Gene Ontology annotations
Aspect: biological process
Evidence codes: IEA electronic annotation

Genes annotated directly: acts upstream of or within, IEA (7):
SNF7, VPS1, VPS21, VPS36, VPS4, YPT52, YPT53

Further genes annotated to more specific terms (2):
ATG9, SPO72

GO term: protein targeting to vacuole
The process of directing proteins towards the vacuole, usually using signals contained within the protein.
Identifier: GO:0006623
Synonyms: protein vacuolar targeting; protein-vacuolar targeting; protein-vacuole targeting; vacuolar protein sorting
Parent terms: is a protein targeting; is a intracellular protein transport; is a vacuolar transport; is a protein localization to vacuole; is a establishment of protein localization to vacuole
Child terms with annotated genes: cytoplasm to vacuole targeting by the Cvt pathway (2)
